Relations of Homo sapiens YJU2 in curated interaction databases, through Pathway Commons

YJU2 interacts with ACTC1 (BioGRID) [PMID 30890647]; AQR (IntAct/BioGRID) [PMID 26186194, 28514442, 33961781]; ARGLU1 (IntAct) [PMID 30698747]; BANP (IntAct/BioGRID) [PMID 32296183]; BCAS2 (IntAct/BioGRID) [PMID 26186194, 28514442, 33961781]; BRAP (IntAct/BioGRID) [PMID 32296183]; BRD4 (BioGRID) [PMID 32416067]; CALML3 (IntAct/BioGRID) [PMID 26186194, 28514442]; CALML5 (IntAct/BioGRID) [PMID 26186194, 28514442]; CBX3 (BioGRID) [PMID 34079125]; CCDC12 (IntAct/BioGRID) [PMID 26186194, 28514442, 33961781]; CCDC57 (IntAct/BioGRID) [PMID 32296183]; CDC5L (IntAct/BioGRID) [PMID 26186194, 28514442, 29395067, 33961781]; CEP70 (IntAct/BioGRID) [PMID 25416956, 32296183]; CIAPIN1 (BioGRID) [PMID 35831314]; CLCN2 (IntAct/BioGRID) [PMID 26496610]; CRNKL1 (IntAct/BioGRID) [PMID 26186194, 28514442, 33961781]; DHX35 (IntAct/BioGRID) [PMID 26186194, 28514442, 33961781]; DHX8 (BioGRID) [PMID 34079125]; DIS3 (IntAct/BioGRID) [PMID 28514442]; EIF4EBP1 (BioGRID) [PMID 26344197]; EMILIN1 (IntAct/BioGRID) [PMID 27107012]; EP300 (BioGRID) [PMID 33742100]; FRS2 (BioGRID) [PMID 32296183]; GAS8 (IntAct/BioGRID) [PMID 32296183].
YJU2 interacts with GOLGA2 (IntAct/BioGRID) [PMID 25416956, 27107012, 32296183]; GOLGA6A (IntAct/BioGRID) [PMID 32296183]; GPATCH1 (IntAct/BioGRID) [PMID 26186194, 28514442, 33961781]; H2BC10 (IntAct/BioGRID) [PMID 25281560]; H2BC4 (IntAct/BioGRID) [PMID 25281560]; H2BC6 (IntAct/BioGRID) [PMID 25281560]; H2BC7 (IntAct/BioGRID) [PMID 25281560]; H2BC8 (IntAct/BioGRID) [PMID 25281560]; HIF1AN (IntAct/BioGRID) [PMID 26186194, 28514442, 33961781]; HNF4A (BIND) [PMID 14988562]; ISY1 (IntAct/BioGRID) [PMID 26186194, 28514442, 33961781]; JADE1 (IntAct/BioGRID) [PMID 25416956, 32296183]; KAT5 (IntAct/BioGRID) [PMID 32296183]; KIF20B (IntAct/BioGRID) [PMID 26496610]; LCN1 (BioGRID) [PMID 33961781]; LMNA (BioGRID) [PMID 34079125]; LNX2 (IntAct/BioGRID) [PMID 27107012]; MAD1L1 (IntAct/BioGRID) [PMID 25416956]; MEOX2 (BioGRID) [PMID 32296183]; NPDC1 (IntAct/BioGRID) [PMID 26186194, 28514442, 33961781]; NUP50 (BioGRID) [PMID 34079125]; OR7C1 (IntAct/BioGRID) [PMID 26186194, 28514442, 33961781]; PARP1 (BioGRID) [PMID 34079125]; PLEKHA4 (BioGRID) [PMID 31091453]; PLRG1 (IntAct/BioGRID) [PMID 26186194, 26344197, 28514442, 33961781].
YJU2 interacts with PPIE (IntAct/BioGRID) [PMID 28514442]; PRDX5 (IntAct/BioGRID) [PMID 30021884]; PRPF19 (IntAct/BioGRID) [PMID 26186194, 26344197, 28514442, 29395067, 33961781]; REL (IntAct/BioGRID) [PMID 32296183]; SEC13 (IntAct/BioGRID) [PMID 28514442]; SERPINB4 (IntAct/BioGRID) [PMID 26186194, 28514442, 33961781]; SETMAR (IntAct/BioGRID) [PMID 18263876, 26186194, 28514442, 33961781]; SNRNP40 (BioGRID) [PMID 37689310]; SNW1 (BioGRID) [PMID 26186194]; SYF2 (IntAct/BioGRID) [PMID 26186194, 28514442, 33961781]; TERF2IP (BioGRID) [PMID 34079125]; TFCP2 (IntAct/BioGRID) [PMID 25416956, 32296183]; TOMM40 (IntAct/BioGRID) [PMID 26496610]; TRIM15 (IntAct/BioGRID) [PMID 32296183]; TRIM21 (IntAct/BioGRID) [PMID 32296183]; TRIM27 (IntAct/BioGRID) [PMID 25416956]; TRIM62 (IntAct/BioGRID) [PMID 26186194, 28514442, 33961781]; TRIM67 (BioGRID) [PMID 36215168]; TYMP (IntAct/BioGRID) [PMID 26186194, 28514442, 33961781]; WDR83 (IntAct/BioGRID) [PMID 26186194, 28514442, 33961781]; XAB2 (IntAct/BioGRID) [PMID 26186194, 28514442, 33961781]; ZNF143 (IntAct/BioGRID) [PMID 32296183]; ZNF526 (IntAct/BioGRID) [PMID 32296183]; ZNF829 (IntAct/BioGRID) [PMID 32296183]; ZRANB1 (BioGRID) [PMID 35944360].